Ide
Mus musculus, miEAA, miRTarBase mature

microRNAs (2):
- mmu-miR-335-3p
- mmu-miR-30e-5p
